TG(20:1(11Z)/20:5(5Z,8Z,11Z,14Z,17Z)/20:3(5Z,8Z,11Z))
Homo sapiens, Harmonizome dataset HMDB Metabolites of Enzymes

Link: http://www.hmdb.ca/metabolites/HMDB50795
Set type: metabolite
Association: protein-metabolite associations by manual literature curation
Measurement: association by literature curation

Genes (34):
PNLIP SLC27A1 CD36 CPT2 CETP MOGAT3 PLB1 DGAT1 APOE MTTP LIPE LIPA APOB CES1 P4HB MOGAT1 PNLIPRP1 CPT1B APOA1 MGLL APOC3 MOGAT2 LIPC LIPG LPL
CPT1A PNPLA3 APOA5 PNLIPRP2 LIPF CEL DGAT2 PNPLA4 APOA4
